Organism: Mus musculus
Source: Alliance of Genome Resources disease annotations
Evidence codes: IEA electronic annotation

Associated genes (1):
- Bltp1 (bridge-like lipid transfer protein family member 1): implicated via orthology, IEA based on BLTP1 (Hsa), bltp1 (Dre)

Disease: Alkuraya-Kucinskas syndrome
A syndrome characterized by arthrogryposis, cerebral parenchymal underdevelopment, clubfoot, and global developmental delay with severe cases being incompatible with life that has material basis in homozygous or compound heterozygous mutation in the KIAA1109 gene on chromosome 4q27.
Identifier: DOID:0111555
Synonyms: ALKKUCS
Parent terms: is a autosomal recessive disease; is a syndrome; is a Neurodevelopmental Disorders
